# positive regulation of leukocyte differentiation

Organism: Canis lupus familiaris
Source: Gene Ontology annotations
Aspect: biological process
Evidence codes: IEA electronic annotation

Any process that activates or increases the frequency, rate or extent of leukocyte differentiation.

Genes annotated directly (1):
- IL23A (interleukin 23 subunit alpha): involved in, IEA

Further genes annotated to more specific terms (74):
GAS6, HCLS1, CCR1, TNFRSF11A, DUSP10, SOCS5, EP300, NKAP, IFNG, OCSTAMP, INPP5D, NFKBIZ, TNF, TNFSF11, PCK1, PCID2, RARA, FOXO3, MALT1, IHH, CD27, RHOH, DLK1, SOX4, ZFP36L1,
PRKCZ, AP3B1, POU4F1, CD4, PPP2R3C, TGFB1, CSF1, CORO1C, IL34, VSIR, RAG1, RUNX1, XBP1, ZBTB7B, ZAP70, MMP14, EEIG1, PPARGC1B, SYK, FADD, SPI1, NOTCH2, EVI2B, IL36B, AMBRA1,
HMGB1, SART1, SOX12, GATA3, POU4F2, BRD2, PRKDC, DCSTAMP, IL12B, RIPK1, FES, GLI3, DDRGK1, A0A8I3NB07, LEF1, ZMIZ1, ANXA1, TMEM64, PLA2G3, RASGRP1, IL4I1, ATP11C, FOXP3, ZBTB16

Identifier: GO:1902107
Synonyms: positive regulation of immune cell differentiation; positive regulation of leucocyte differentiation; up regulation of immune cell differentiation; up regulation of leucocyte differentiation; up regulation of leukocyte differentiation; up-regulation of immune cell differentiation
Parent terms: is a regulation of leukocyte differentiation; is a positive regulation of hemopoiesis
Regulates: positively regulates leukocyte differentiation
Child terms with annotated genes: positive regulation of myeloid leukocyte differentiation (30); positive regulation of lymphocyte differentiation (46); positive regulation of dendritic cell differentiation (1)
